Gene list: BIOCARTA_STRESS_PATHWAY
Species: Mus musculus
Database: MSigDB 2026.2.Mm, BioCarta pathways
Description: TNF/Stress Related Signaling. TNF acts on several different signaling pathways through two cell surface receptors, TNFR1 and TNFR2 to regulate apoptotic pathways, NF-kB activation of inflammation, and activate stress-activated protein kinases (SAPKs). Interaction of TNFR1 with TRADD leads to activation of NF-kB and apoptosis pathways, while interaction with TRAF2 has generally been thought to be involved in stress kinase and NF-kB activation but is not required for TNF to induce apoptosis. Activation of NF-kB is mediated by TRAF2 through the NIK kinase and also by RIP but the observation that TNF activates NF-kB in mice lacking TRAF2 indicates that TRAF-2 does not play an essential role in this process. Stress-activated protein kinases, also called JNKs, are a family of map kinases activated by cellular stress and inflammatory signals. Binding of TNF to the TNFR1 receptor activates the germinal center kinase (GCK) through the TNF adaptor Traf2, activating the map kinase MEKK1. Both GCK and MEKK1 interact with Traf2, and GCK is required for MEKK1 activation by TNF, but GCK kinase activity does not appear to be required for MEKK1 activation. Instead, GCK activates MEKK1 by causing MEKK1 oligomerization and autophosphorylation. Tank increases the affinity of Traf2 for GCK to increase Map kinase activation by TNF. Once activated, MEKK1 stands at the top of a map kinase pathways leading to transcriptional regulation, including JNK phosphorylation of c-Jun to stimulate transcriptional activation by AP-1, a heterodimer of c-jun and fos or ATF proteins. The activation of the p38 Map kinase also contributes to AP-1 activation leading to the transcriptional activation of many stress and growth related genes. RIP has been suggested as a component of the p38 pathway in addition to playing a role in NF-kB activation. MEKK1 knockout mice support the role of MEKK1 in JNK activation in some cells but did not support MEKK1 dependent activation of NF-kB. Alternative redundant mechanisms may obscure the role of MEKK1 in NF-kB mechanisms. TNF activation of stress kinase pathways and downstream transcription factors may help to modulate the apoptotic pathways also activated by TNF.

Members (24):
Atf1, Casp2, Chuk, Cradd, Ikbkb, Ikbkg, Jun, Map2k3, Map2k4, Map2k6, Map3k1, Map3k14, Map4k2, Mapk14, Mapk8, Nfkb1, Nfkbia, Rela, Ripk1, Tank, Tnf, Tnfrsf1a, Tradd, Traf2
